WP_DYSREGULATED_MIRNA_TARGETING_IN_INSULIN_PI3K_AKT_SIGNALING
Mus musculus, MSigDB 2026.2.Mm, WikiPathways

Dysregulated miRNA targeting in insulin PI3K AKT signaling

Exact source: WP3855

Members (26):
- Prkar2a (protein kinase, cAMP dependent regulatory, type II alpha)
- Flot2 (flotillin 2)
- Pik3r1 (phosphoinositide-3-kinase regulatory subunit 1)
- Bcl2l11 (BCL2 like 11)
- Socs1 (suppressor of cytokine signaling 1)
- Ccnd2 (cyclin D2)
- Col4a2 (collagen, type IV, alpha 2)
- Sos1 (SOS Ras/Rac guanine nucleotide exchange factor 1)
- Pik3r3 (phosphoinositide-3-kinase regulatory subunit 3)
- Col1a2 (collagen, type I, alpha 2)
- Exoc7 (exocyst complex component 7)
- Bad (BCL2-associated agonist of cell death)
- Prkx (protein kinase, X-linked)
- Acaca (acetyl-Coenzyme A carboxylase alpha)
- Col3a1 (collagen, type III, alpha 1)
- Mapk3 (mitogen-activated protein kinase 3)
- Rheb (Ras homolog enriched in brain)
- Mtor (mechanistic target of rapamycin kinase)
- Col1a1 (collagen, type I, alpha 1)
- Cdkn1b (cyclin dependent kinase inhibitor 1B)
- Col5a3 (collagen, type V, alpha 3)
- Bcl2 (B cell leukemia/lymphoma 2)
- Raf1 (Raf1 proto-oncogene, serine/threonine kinase)
- Fasn (fatty acid synthase)
- Eif4e2 (eukaryotic translation initiation factor 4E member 2)
- Crkl (Crk like proto-oncogene, adaptor protein)
